Organism: Mus musculus
Source: Alliance of Genome Resources curated wild-type expression
Aspect: anatomical structure

Genes expressed here (12):
- Neo1 (neogenin): (TS24, immunohistochemistry) PMID:23457482; (TS28, immunohistochemistry) PMID:23457482
- Cntn5 (contactin 5): (TS28, immunohistochemistry) PMID:28346043
- Rgma (repulsive guidance molecule family member A): (TS28, immunohistochemistry) PMID:23457482; (TS24, immunohistochemistry) PMID:23457482
- Efnb1 (ephrin B1): (TS24, immunohistochemistry) PMID:8947026
- Efnb2 (ephrin B2): (TS24, immunohistochemistry) PMID:8947026
- Calb2 (calbindin 2): (TS22, immunohistochemistry) PMID:11923006
- Dcc (DCC netrin 1 receptor): (TS26, immunohistochemistry) PMID:34169076; (TS24, immunohistochemistry) PMID:34169076; 2 more
- Cntn2 (contactin 2): (TS23, immunohistochemistry) PMID:35727300; (TS26, immunohistochemistry) PMID:35727300
- Map2 (microtubule-associated protein 2): (TS28, immunohistochemistry) PMID:10707970
- Nefm (neurofilament, medium polypeptide): (TS24, immunohistochemistry) PMID:28219675; (TS23, immunohistochemistry) PMID:35727300
- Rgmb (repulsive guidance molecule family member B): (TS24, immunohistochemistry) PMID:23457482; (TS28, immunohistochemistry) PMID:23457482
- Robo3 (roundabout guidance receptor 3): (TS27, immunohistochemistry) PMID:30697732; (TS22, immunohistochemistry) PMID:30697732; 2 more

Structure: fasciculus retroflexus
Identifier: EMAPA:36606
Parent terms: is a nerve fiber tract
